GOBP_UTP_BIOSYNTHETIC_PROCESS
Mus musculus, MSigDB 2026.2.Mm, GO biological process

UTP biosynthetic process

Exact source: GO:0006228

Members (9):
Cad, Nme1, Nme2, Nme3, Nme4, Nme5, Nme6, Nme7, Nme9
